CDX2
Homo sapiens, Harmonizome dataset TRANSFAC Curated Transcription Factor Targets

caudal type homeobox 2. This gene is a member of the caudal-related homeobox transcription factor gene family. The encoded protein is a major regulator of intestine-specific genes involved in cell growth an differentiation. This protein also plays a role in early embryonic development of the intestinal tract. Aberrant expression of this gene is associated with intestinal inflammation and tumorigenesis. [provided by RefSeq, Jan 2012] (NCBI Entrez Gene Database, 1045)

Link: http://www.ncbi.nlm.nih.gov/gene/1045
Set type: transcription factor
Association: target gene-transcription factor associations from low-throughput or high-throughput transcription factor functional studies
Measurement: association by data aggregation

Genes (255):
BMI1, PNRC1, NKRF, BACH2, FRMD5, TEKT3, LRCH1, NREP, ANP32D, ELAVL2, WSB2, CBFA2T2, VWA7, RRM2B, ALDH1A2, LRP2, ELP4, TCF21, LPL, PCF11, NHLH2, PCSK1, ATP5MC2, SEZ6, FOXN3,
KCTD15, PLAGL2, LHX6, NRP1, PRPH, PPP1R12A, CTAGE4, NR6A1, PDE6D, HOXC12, CLTC, PLAG1, C1QTNF7, ATXN7L1, KRT20, WDR47, CHCHD7, RNASEH2C, SMAD1, TRIM2, KCTD4, DTNA, NTF3, PAX6, ELAVL4,
PTPRR, CYB561D1, HOXA7, DYNC1LI1, LMO3, HOXC6, POU3F3, SRPK2, SBSPON, TMEM126B, FOXA2, AGBL4, ATP13A4, TRMT112, GRIK3, VLDLR, BNC2, MN1, HOXA3, ZIC4, MARCHF3, DAAM1, RPL38, NAV3, LY6G6E,
CADM1, NKX6-1, PTH1R, VIT, LOX, TNFRSF17, INS, CXCL13, MEIS1, TBX5, NPVF, MBNL1, DPF3, IGSF22, ASB2, SI, TASP1, KRT36, MNT, CEP15, CYP26A1, NME3, CTTNBP2NL, PDZRN4, LUC7L,
TAB3, TSC22D1, HOXC10, CABCOCO1, PGBD3, SCML1, IL1RAPL1, DVL2, IKZF2, CNTLN, RIMS2, ANGPT1, GAD1, PHF21A, XPO7, SOX14, HOXA9, HOXB6, RTL10, H3-3B, CER1, INPPL1, HOXD3, HTN1, SKIDA1,
MLLT3, ZFPM2, NDRG3, VANGL1, GCG, KIF1C, PCSK2, ELK3, MBNL2, SKP1, UBE2C, GPATCH11, KIAA1549L, LEPROT, ASIC5, EPHA7, TBL1XR1, PTGES2, IRX4, ADCYAP1, DLX1, TRERF1, MAP2K1, TMOD4, LCOR,
RGN, PRDM1, NID2, SNAP25, HOXA2, ADAMTSL1, DPYD, GMPR, MMP7, PRDX5, HSD3B7, NFIB, PCDH7, DARS1, IMMP1L, SESTD1, NMT1, ARX, PAPPA, MEIS2, MBTPS2, PHOX2B, PLPP7, ROBO1, ZMYM4,
ECM2, CPS1, AMOT, STAG1, HMBOX1, LSAMP, RPE65, ZBTB10, SYTL2, CCER1, HECTD2, PNMA1, TOB1, WNT8B, POU4F2, CDAN1, LEPR, IFIH1, PPARGC1A, PIK3R3, TTC12, CHST2, GPR153, RAX, SUMO4,
SERTAD4, HEXIM1, SOX4, AOC1, NCKAP5, PDAP1, MRFAP1, IRX6, PLSCR4, HOXC4, HMGA2, ZRANB1, SLIT3, NCOR1, POU4F3, ZNF362, CREB5, SSBP3, TWIST1, FOXD3, TSPYL2, FAM91A1, CFL2, FOXP1, HOXA11,
EREG, SLC13A1, HOXD9, ADAM11, HOXB3, DCAKD, JAG1, PAX1, NEO1, MZB1, KDM6A, AGR3, NRXN1, CASC2, BTK, CCDC68, UBR3, HNRNPA0, VIS1, PMF1, TLE4, DMD, POFUT1, LINC00670, BBS1,
ARL4A, AP1S2, CCDC92, DCHS1, MAP2K5
